# combined oxidative phosphorylation deficiency 25

Organism: Homo sapiens
Source: Rat Genome Database disease ontology annotations
Evidence codes: IAGP association of genotype and phenotype

A combined oxidative phosphorylation deficiency that has material basis in homozygous or compound heterozygous mutation in the MARS2 gene on chromosome 2q33.1.

Genes annotated directly (1):
- MARS2 (methionyl-tRNA synthetase 2, mitochondrial): IAGP from OMIM; IAGP from ClinVar PMID:25741868; IAGP from ClinVar PMID:28492532

Identifier: DOID:0111468
Synonyms: COMBINED OXIDATIVE PHOSPHORYLATION DEFECT TYPE 25; COXPD25
Parent terms: is a autosomal recessive disease; is a combined oxidative phosphorylation deficiency
